microRNA set: SCRT2
Species: Homo sapiens
Database: miEAA, miRTarBase mature

microRNAs (5):
- hsa-miR-2113
- hsa-miR-7108-5p
- hsa-miR-5010-3p
- hsa-miR-3925-3p
- hsa-miR-4474-3p
